# Rsad2

Organism: Mus musculus
Source: miEAA, miRTarBase mature

microRNAs (4):
mmu-miR-146a-5p, mmu-miR-146b-5p, mmu-miR-335-3p, mmu-miR-3473c
